# LRRC32

Organism: Homo sapiens
Source: Enrichr library BioPlex 2017
Set type: proteins that physically interact with the named protein or belong to its complex
Resource: http://bioplex.hms.harvard.edu/

Genes (10):
LEMD3, DCP2, ZDHHC6, HSPA5, STAT3, SLC16A10, TMEM11, TGFB1, SMPD2, STK11IP
